Relations of Homo sapiens DALRD3 in curated interaction databases, through Pathway Commons

DALRD3 interacts with APEX1 (BioGRID) [PMID 28986522]; ATL3 (IntAct/BioGRID) [PMID 26496610]; ATXN1 (IntAct) [PMID 32814053]; BRCA1 (BioGRID) [PMID 22990118]; CCDC8 (BioGRID) [PMID 31343991]; CSNK2B (IntAct/BioGRID) [PMID 21900206]; CYSRT1 (IntAct/BioGRID) [PMID 32296183]; HNRNPK (IntAct/BioGRID) [PMID 25416956]; HSF2BP (IntAct/BioGRID) [PMID 32296183]; HTT (IntAct) [PMID 32814053]; KHDRBS2 (IntAct/BioGRID) [PMID 32296183]; KRTAP12-3 (IntAct/BioGRID) [PMID 32296183]; KRTAP6-3 (BioGRID) [PMID 32296183]; LONP1 (BioGRID) [PMID 33961781]; NBPF19 (BioGRID) [PMID 32296183]; NOTCH2NLA (BioGRID) [PMID 32296183]; NOTCH2NLC (IntAct) [PMID 32296183]; PM20D2 (IntAct/BioGRID) [PMID 32296183]; PSEN1 (IntAct) [PMID 32814053]; RBM11 (IntAct) [PMID 35914814]; RIGI (BioGRID) [PMID 32513696]; RNF7 (BioGRID) [PMID 33961781]; TK1 (IntAct/BioGRID) [PMID 21900206]; TRIM25 (BioGRID) [PMID 29117863]; WFS1 (IntAct) [PMID 32814053].
DALRD3 interacts with ZDHHC17 (IntAct/BioGRID) [PMID 24705354].